Disease: Alkalosis, Respiratory
Species: Homo sapiens
Database: DisGeNET, all sources
UMLS: C0002064
Class: Pathologic Function

Score 0.1 to 0.3 (6):
ASL, ASS1, CA5A, CPS1, OTC, SLC25A15
